# spermathecal cell

Organism: Caenorhabditis elegans
Source: WormBase anatomy annotations

cell of the hermaphrodite spermatheca.

Genes expressed here (4):
- pkc-3 (Protein kinase C-like 3): WBPaper00002989; WBPaper00059266
- lgl-1 (Lethal giant larvae homologue 2 domain-containing protein): WBPaper00059266
- spv-1 (F-BAR domain-containing protein;Spermathecal Physiology Variant): WBPaper00046221
- ets-10 (ETS class transcription factor): WBPaper00056939

Identifier: WBbt:0007816
Parent terms: is a hermaphrodite somatic gonadal cell
